# N-(6-Hydroxycarbamoyl-hexyl)-benzamide

Organism: Homo sapiens
Source: Probes & Drugs

Targets (11):
- HDAC8 (histone deacetylase 8): biochemical pActivity 6.0
- HDAC10 (histone deacetylase 10): biochemical pActivity 6.0
- HDAC9 (histone deacetylase 9): biochemical pActivity 6.0
- HDAC1 (histone deacetylase 1): biochemical pActivity 6.0
- HDAC6 (histone deacetylase 6): biochemical pActivity 6.0
- HDAC7 (histone deacetylase 7): biochemical pActivity 6.0
- HDAC2 (histone deacetylase 2): biochemical pActivity 6.0
- HDAC5 (histone deacetylase 5): biochemical pActivity 6.0
- HDAC4 (histone deacetylase 4): biochemical pActivity 6.0
- HDAC11 (histone deacetylase 11): biochemical pActivity 6.0
- HDAC3 (histone deacetylase 3): biochemical pActivity 6.0
